Organism: Homo sapiens
Source: Harmonizome dataset TargetScan Predicted Conserved microRNA Targets
Set type: microRNA
Association: target gene-microRNA associations predicted using conserved miRNA seed sequences
Measurement: association by computational motif search

Genes (289):
WDPCP, FZD5, CASR, GREB1, MOXD1, FUBP3, SRSF12, VEZF1, SLC25A24, PRRX1, MLF1, LCORL, ANK2, ZSWIM6, UBE2E3, HOXC4, ARHGEF2, EEF1A1, ZFP14, TCF3, CBX6, NR3C2, PHLDA1, PDZRN3, CPEB4,
DNAJC19, LRRC3B, PHF6, PCM1, LTN1, HMGB1, MAP1B, METAP2, FOXO3, SPAG1, SUFU, FAM161A, PGAP1, TNRC6B, NR2C1, RFK, AUTS2, LRRC7, VPS39, SRSF5, HOXB3, EPHA4, BAZ2B, B4GALNT1, PTCH1,
ARPP19, ATF7, KRIT1, UBAP2L, SP1, SMU1, DDX3X, ADAM9, RDH10, TIA1, PIN4, SALL3, LHFPL3, ZCCHC8, MAFB, PTPRD, SIK1, ZBTB33, EZR, ZFHX4, LHX8, DDX17, SPRED1, PTBP2, KLHL15,
UBR7, CUL5, UVRAG, ATP1A2, HUWE1, HNRNPDL, TOP1, CDH2, CBLN2, PDCD6IP, NOVA1, NFIA, DPP10, IFT57, PLEKHA8, CTNNB1, NAP1L5, NWD2, CFTR, ATAD2B, ADAMTS6, CREB5, ABAT, CLCN5, PHOX2B,
ANO1, LSM12, CD47, PBRM1, PLA2R1, ARL5A, SMG6, C10orf88, SCN8A, PRTG, FRMD4A, LDLRAD4, STAG3L4, RAD21, FRA10AC1, SLC26A7, ESYT2, PSME3, PCNP, ATP2B1, FBXW7, FUS, ARFGEF2, TRAPPC6B, EPHB2,
GBF1, LRATD2, CDH6, CLDN1, CRCP, B3GALT2, NETO1, INPP5B, FZD3, TMEM236, SRSF1, RBBP6, ARPP21, RYR3, NUBPL, ARHGAP44, ADD3, FXR1, BOLL, UBE2D3, IRF8, RBMS1, HIVEP2, FBXW2, XPO1,
FOXP1, OSER1, WNT16, NR5A1, IL6R, PTPRB, MAP4K3, FOXP2, TSC1, TPR, CAPS, VGLL4, NXT2, TSPAN3, TMED9, HIGD1A, ANKRD17, RFTN1, PGM2L1, SOCS7, CPEB2, PBX1, PDXDC1, CHAF1A, C5orf63,
HNRNPH2, MAGT1, SNRK, PRMT8, MATN1, BTBD9, PCDH19, UST, UFD1, SAMD12, ABHD2, STRN3, ZBTB18, ARID1A, MBNL1, CNOT6L, TENT4B, UBE2K, CSNK1A1, ZMYM2, RPS6KA3, HOXB8, SP8, PI4KB, SMARCAD1,
WAPL, KHSRP, NFIB, SPTSSA, PPARGC1A, STARD13, ACADSB, AFF3, RGS7BP, PRKAA1, RIF1, PTCHD1, ATXN7L3B, CITED2, ERG, GXYLT1, CMTM4, GAB2, FBXL20, TBC1D12, DCLK1, ETNK1, ERCC4, RNF168, KLHL8,
PTPN14, EPM2AIP1, HOOK3, CERT1, ZEB1, ALCAM, KCTD20, SMC2, ITPR2, NPAS3, C3orf70, CCDC88A, SAMTOR, GAB1, QKI, AGFG2, TBC1D5, NR1D2, AFF4, INTS6, CALU, NR3C1, ONECUT2, CLYBL, SEC62,
PHIP, ACVR2B, GPC6, SC5D, NEGR1, MIER3, TRIQK, STRN, USP13, CACNA1E, RRP15, DGKB, ZNF516, CPEB3, BCL2, S100PBP, SPRY3, REPS2, PLEKHH1, BCAT1, THRB, CPSF6, SH3PXD2A, PHF14, CELF2,
PDK3, RBFOX2, NEBL, INO80D, FOXN3, SERBP1, ATXN7L1, AAK1, NFAT5, BMPR2, FRMPD4, BRIP1, ZFX, RSBN1

Gene list: hsa-miR-3129-3p
Link: http://www.targetscan.org/cgi-bin/targetscan/vert_70/targetscan.cgi?mirg=hsa-miR-3129-3p
